Gene list: metanephron
Species: Homo sapiens
Database: Harmonizome dataset TISSUES Text-mining Tissue Protein Expression Evidence Scores
Description: The primordium of the permanent kidney, which develops later than and caudal to the mesonephros, from the mesonephric duct and nephrogenic cord; Either member of the final and most caudal pair of the three successive pairs of vertebrate renal organs that functions as a permanent adult kidney in reptiles, birds, and mammals but is not present at all in lower forms. (BRENDA Tissue and Enzyme Source Ontology, BTO_0001543)
Set type: tissue
Association: protein-tissue associations from automated text-mining of biomedical literature
Measurement: association by text-mining

Genes (157):
PAX2, GDNF, ALDH8A1, TINAG, SALL1, NAALADL2, COL26A1, SIX2, KIF26B, RFNG, HNF1B, MECR, WT1, SLC18A1, PCDH19, MFNG, ASTL, HOXD11, CPEB3, RFX2, WNT11, OSR1, MKRN1, TMED10, PKD1,
CYP26B1, NPNT, TIE1, CTNNBIP1, HOXC11, DNAJC15, BMP7, REN, ITGA8, MDK, PAX8, HOXC9, IAPP, OFD1, PCDH10, SFRP2, CYP26A1, OSR2, SIGLEC14, CDH11, FOXD2, CETN2, SCD5, CITED1, SFRP1,
PTPRO, FGFR4, NTSR1, M6PR, MNX1, ALDH1A3, ACVR2B, LFNG, TBX18, FAU, PYCARD, PROX1, HOXA4, NOTCH1, LHX1, NPHS2, SIM2, HOXA11, MC5R, PLXNB1, IHH, SIX4, SIM1, RAP1B, ITM2B,
UPK3A, CUX1, FGF10, PINX1, SFRP4, FGFR1, FZD4, LMX1A, FGF8, FOXC1, JAG1, SEMA4D, PCDH11Y, MECOM, EYA1, WNT7B, HNF1A, KLF10, PCDH11X, YWHAQ, ALDH1A2, FGF1, HOXB7, FGF5, BMP4,
MC2R, ARG2, GUK1, ACVR2A, CRLF1, TRIAP1, ASL, KDR, DLG1, NR2F2, HNF4A, ATP6AP2, FST, HOXB4, GATA3, FLT1, PKD2, CFL1, ANXA4, WNT2, ALDH1A1, DLL1, RGN, ANGPT1, SLC12A1,
CALB1, UBA52, NRCAM, SIX1, HEY1, FMN1, TGFB1, PKD1P6, IGFBP6, NRTN, SERPINE2, AGT, GP2, CTH, PITX2, FGFR2, VEGFA, CASK, INSR, MEFV, BMPR1A, ASS1, TIMP2, SLC4A1, FN1,
AHR, RAP2B, RAB1B, CCN2, GLB1, SAR1A, ARF3
